Set: LIG3
Species: Homo sapiens
Database: Enrichr library BioPlex 2017
Set type: proteins that physically interact with the named protein or belong to its complex
Resource: http://bioplex.hms.harvard.edu/

Genes (17):
APLF, FMC1, H2AX, H2BC1, JMJD4, LARS2, MACROD1, NDUFS6, POLB, PREPL, RNF146, RNF166, RPA2, RSAD1, TOP3A, WDR76, XRCC6
